Factor: CREB1 (cAMP responsive element binding protein 1) (part 6 of 10)
Species: Homo sapiens
Database: GTRD 20.06
Method: at least one ChIP-seq meta-cluster of the factor in the promoter, -1000 to +100 bp from the transcription start site

Bound genes, continued:
FER1L5, FER1L6-AS1, FERMT1, FERMT2, FERMT3, FERRY3, FES, FEV, FEZ2, FEZF1, FEZF1-AS1, FEZF2, FFAR2, FFAR3, FFAR4, FGA, FGD1, FGD2, FGD3, FGD4, FGD5-AS1, FGD5P1, FGD6, FGF1, FGF11,
FGF12, FGF12-AS2, FGF13, FGF13-AS1, FGF14, FGF14-AS2, FGF14-IT1, FGF18, FGF19, FGF2, FGF21, FGF22, FGF23, FGF5, FGF7, FGF8, FGF9, FGFBP2, FGFBP3, FGFR1, FGFR1OP2, FGFR2, FGFR3, FGFR3P2, FGFR3P6,
FGFR4, FGFRL1, FGG, FGGY, FGL1, FH, FHAD1, FHDC1, FHIP1A, FHIP1A-DT, FHIP1B, FHIP2A, FHIP2B, FHIT, FHL1, FHL1P1, FHL2, FHL3, FHL5, FHOD1, FHOD3, FIBCD1, FIBP, FICD, FIG4,
FIGN, FIGNL1, FIGNL2-DT, FILIP1, FILIP1L, FIMP1, FIP1L1, FIRRE, FIRRM, FIS1, FITM1, FITM2, FIZ1, FKBP10, FKBP11, FKBP14, FKBP15, FKBP1A, FKBP1B, FKBP2, FKBP3, FKBP4, FKBP5, FKBP6, FKBP7,
FKBP8, FKBP9, FKBPL, FKRP, FKTN, FKTN-AS1, FLACC1, FLAD1, FLCN, FLG-AS1, FLI1, FLII, FLJ13224, FLJ16779, FLJ30679, FLJ33534, FLJ38576, FLJ40194, FLJ46284, FLNA, FLNB, FLNB-AS1, FLNC, FLNC-AS1, FLOT1,
FLOT2, FLRT2, FLRT2-AS1, FLRT3, FLT1, FLT1P1, FLT3, FLT3LG, FLT4, FLVCR1, FLVCR1-DT, FLVCR2, FLVCR2-AS1, FLYWCH1, FLYWCH2, FMC1, FMC1-LUC7L2, FMN1, FMN2, FMNL1, FMNL2, FMNL3, FMO4, FMO5, FMO6P,
FMO9P, FMOD, FMR1, FMR1-AS1, FN1, FN3K, FN3KRP, FNBP1, FNBP1L, FNBP4, FNDC1, FNDC1-AS1, FNDC10, FNDC11, FNDC3A, FNDC3B, FNDC4, FNDC5, FNIP1, FNIP2, FNTA, FNTB, FO393419.2, FO704657.1, FOCAD,
FOCAD-AS1, FOLH1, FOLR1, FOS, FOSB, FOSL1, FOSL2, FOSL2-AS1, FOXA1, FOXA2, FOXA3, FOXB1, FOXC1, FOXC2, FOXD1, FOXD2-AS1, FOXD3, FOXD3-AS1, FOXE1, FOXF1, FOXI3, FOXJ1, FOXJ2, FOXJ3, FOXK1,
FOXK2, FOXL1, FOXL2, FOXL2NB, FOXM1, FOXN1, FOXN2, FOXN3, FOXN3-AS1, FOXN4, FOXO1, FOXO1B, FOXO3, FOXO4, FOXP1, FOXP2, FOXP4, FOXP4-AS1, FOXQ1, FOXR1, FOXRED1, FOXRED2, FP565171.1, FPGS, FPGT,
FPGT-TNNI3K, FPR1, FRA10AC1, FRAS1, FRAT1, FRAT2, FREM1, FREM2, FREY1, FRG1, FRG1-DT, FRG1BP, FRG1CP, FRG1FP, FRG1HP, FRG1JP, FRK, FRMD1, FRMD3, FRMD3-AS1, FRMD4A, FRMD4B, FRMD5, FRMD6, FRMD6-AS1,
FRMD8, FRMPD1, FRMPD2, FRMPD3, FRRS1, FRS2, FRS3, FRY, FRYL, FRZB, FSAF1, FSBP, FSCB, FSCN1, FSCN2, FSD1, FSD1L, FSD2, FSHB, FSIP1, FSIP2, FST, FSTL3, FSTL4, FSTL5,
FTCD, FTCDNL1, FTH1, FTH1P10, FTH1P25, FTH1P6, FTL, FTO, FTSJ1, FTSJ3, FTX, FUBP1, FUBP3, FUCA1, FUCA2, FUNDC1, FUNDC2, FUOM, FURIN, FUS, FUT1, FUT2, FUT4, FUT5, FUT6,
FUT8, FUT9, FUZ, FXN, FXR1, FXR2, FXYD1, FXYD2, FXYD3, FXYD4, FXYD5, FXYD6, FXYD6-AS1, FXYD7, FYB2, FYCO1, FYN, FYRD1, FYTTD1, FZD1, FZD2, FZD3, FZD4, FZD4-DT, FZD5,
FZD6, FZD7, FZD8, FZD9, FZR1, G0S2, G2E3, G2E3-AS1, G2E3P1, G3BP1, G3BP1P1, G3BP2, G6PC1, G6PC3, G6PD, GAA, GAB1, GAB2, GAB3, GABARAP, GABARAPL1, GABARAPL2, GABBR1, GABBR2, GABPA,
GABPB1, GABPB2, GABRA1, GABRA2, GABRA5, GABRA6-AS1, GABRB1, GABRB3, GABRE, GABRG2, GABRP, GABRQ, GABRR2, GAD1, GAD2, GADD45A, GADD45B, GADD45G, GADD45GIP1, GADL1, GAK, GAL, GAL3ST1, GAL3ST2, GAL3ST3,
GAL3ST4, GALC, GALE, GALK1, GALK2, GALM, GALNS, GALNT1, GALNT10, GALNT11, GALNT12, GALNT13, GALNT14, GALNT15, GALNT16, GALNT17, GALNT18, GALNT18-AS1, GALNT2, GALNT3, GALNT4, GALNT5, GALNT6, GALNT7, GALNT7-DT,
GALNT8, GALNT9, GALNTL5, GALNTL6, GALR2, GALT, GAMT, GAN, GANAB, GANC, GAPDH, GAPDHP22, GAPDHP26, GAPDHS, GAPVD1, GAR1, GAR1-DT, GAREM1, GAREM2, GARIN1B, GARIN5A, GARIN5B, GARNL3, GARRE1, GARS1,
GARS1P1, GART, GAS1, GAS1RR, GAS2, GAS2L1, GAS2L3, GAS5, GAS6, GAS6-DT, GAS7, GASK1A, GASK1B, GASK1B-AS1, GAST, GATA2, GATA3, GATA3-AS1, GATA4, GATA5, GATA6, GATA6-AS1, GATAD1, GATAD2A, GATAD2B,
GATB, GATC, GATD1, GATD1-DT, GATD3, GATM, GBA1, GBA1LP, GBA2, GBF1, GBGT1, GBP1, GBP2, GBP3, GBP5, GBX1, GBX2, GBX2-AS1, GC, GCA, GCAT, GCAWKR, GCC1, GCC2, GCC2-AS1,
GCDH, GCFC2, GCG, GCGR, GCH1, GCHFR, GCK, GCKR, GCLC, GCLM, GCM1, GCN1, GCNA, GCNAP1, GCNT1, GCNT2, GCNT3, GCNT7, GCOM1, GCSH, GDA, GDAP1, GDAP1L1, GDAP2, GDE1,
GDF1, GDF11, GDF15, GDF5, GDF7, GDF9, GDI1, GDI2, GDNF, GDPD1, GDPD2, GDPD3, GDPD5, GDPGP1, GEM, GEMIN2, GEMIN4, GEMIN5, GEMIN6, GEMIN7, GEMIN8, GEN1, GET1, GET3, GET4,
GFAP, GFER, GFI1, GFI1B, GFM1, GFM2, GFOD1, GFOD2, GFOD3P, GFPT1, GFPT2, GFRA1, GFRA2, GFUS, GFY, GGA1, GGA2, GGA3, GGACT, GGCT, GGCTP1, GGCX, GGH, GGN, GGNBP2,
GGPS1, GGT1, GGT6, GGT7, GGTA1, GH1, GH2, GHDC, GHET1, GHITM, GHR, GHRHR, GHRL, GHRLOS, GID4, GID8, GIGYF1, GIGYF2, GIHCG, GIMAP2, GIMAP5, GIMAP8, GIN1, GINM1, GINS1,
GINS2, GINS3, GINS4, GIPC1, GIPC2, GIPR, GIRGL, GIT1, GIT2, GJA3, GJB1, GJB3, GJC1, GJC2, GJC3, GJD2, GJD2-DT, GJD4-AS1, GK, GK5, GKAP1, GLA, GLB1, GLB1L, GLB1L2,
GLB1L3, GLCCI1, GLCE, GLDC, GLDN, GLE1, GLG1, GLI1, GLI2, GLI3, GLI4, GLIDR, GLIPR1, GLIPR1L1, GLIPR1L2, GLIPR2, GLIS1, GLIS2, GLIS2-AS1, GLIS3, GLMN, GLMP, GLO1, GLOD4, GLOD5,
GLP1R, GLP2R, GLRA1, GLRA2, GLRA3, GLRB, GLRX, GLRX2, GLRX3, GLRX5, GLS, GLS2, GLT8D1, GLT8D2, GLTC1, GLTP, GLTPD2, GLUD1, GLUD1P2, GLUD1P3, GLUD2, GLUL, GLYAT, GLYATL1, GLYATL1-AS1,
GLYCTK, GLYR1, GM2A, GMCL1, GMDS, GMDS-DT, GMEB1, GMEB2, GMFB, GMFG, GMIP, GML, GMNC, GMNN, GMPPA, GMPPB, GMPR, GMPR2, GMPS, GNA11, GNA12, GNA13, GNA14, GNA14-AS1, GNA15-DT,
GNAI1, GNAI2, GNAI3, GNAL, GNAO1, GNAO1-DT, GNAQ, GNAS, GNAS-AS1, GNAT1, GNAT2, GNAZ, GNB1, GNB1-DT, GNB1L, GNB2, GNB4, GNB5, GNE, GNG10, GNG11, GNG12, GNG12-AS1, GNG13, GNG2,
GNG3, GNG4, GNG5, GNG7, GNG8, GNGT1, GNGT2, GNL1, GNL2, GNL3, GNL3L, GNLY, GNMT, GNPAT, GNPDA1, GNPDA2, GNPNAT1, GNPTAB, GNPTG, GNRHR2, GNS, GOLGA1, GOLGA2, GOLGA3, GOLGA4,
GOLGA4-AS1, GOLGA5, GOLGA6A, GOLGA6L2, GOLGA6L7, GOLGA7, GOLGA7B, GOLGA7B-DT, GOLGA8A, GOLGA8B, GOLGA8J, GOLGB1, GOLIM4, GOLM1, GOLM2, GOLPH3, GOLPH3L, GOLT1A, GOLT1B, GON4L, GON7, GOPC, GORAB, GORAB-AS1, GORASP1,
GORASP2, GOSR1, GOSR2, GOT1, GOT1-DT, GOT2, GP2, GP6, GPA33, GPAA1, GPALPP1, GPAM, GPANK1, GPAT3, GPAT4, GPATCH1, GPATCH11, GPATCH2, GPATCH2L, GPATCH3, GPATCH4, GPATCH8, GPBP1, GPBP1L1, GPC1,
GPC1-AS1, GPC2, GPC3, GPC4, GPC5, GPC5-AS1, GPC6, GPCPD1, GPD1, GPD1L, GPD2, GPER1, GPHA2, GPHN, GPHRA, GPHRB, GPI, GPIHBP1, GPKOW, GPLD1, GPM6A, GPM6B, GPN1, GPN2, GPN3,
GPNMB, GPR107, GPR108, GPR132, GPR135, GPR137, GPR137B, GPR137C, GPR142, GPR143, GPR146, GPR148, GPR155, GPR156, GPR157, GPR158, GPR15LG, GPR160, GPR162, GPR17, GPR171, GPR176, GPR176-DT, GPR18, GPR180,
GPR183, GPR19, GPR199P, GPR20, GPR25, GPR3, GPR31, GPR35, GPR37, GPR37L1, GPR39, GPR4, GPR6, GPR61, GPR63, GPR65, GPR68, GPR75, GPR75-ASB3, GPR78, GPR83, GPR85, GPR87, GPR89P, GPRASP1,
GPRASP3, GPRC5A, GPRC5B, GPRC5C, GPRC5D, GPRC5D-AS1, GPRIN1, GPRIN2, GPRIN3, GPS1, GPS2, GPSM1, GPSM2, GPSM3, GPT, GPT2, GPX1, GPX2, GPX3, GPX4, GPX7, GPX8, GRAMD1A, GRAMD1B, GRAMD1C,
GRAMD2A, GRAMD2B, GRAMD4, GRAP2, GRASLND, GRB10, GRB14, GRB2, GRB7, GREB1, GREB1L, GREB1L-AS1, GREB1L-DT, GREM1-AS1, GREM2, GRHL1, GRHL2, GRHL2-DT, GRHL3, GRHPR, GRIA2, GRIA4, GRID1, GRID1-AS1, GRID2,
GRID2IP, GRIFIN, GRIK4, GRIK5, GRIN1, GRIN2A, GRIN2B, GRIN2C, GRIN3A, GRIN3B, GRINA, GRIP1, GRIP2, GRIPAP1, GRK2, GRK3, GRK3-AS1, GRK4, GRK5, GRK5-AS1, GRK6, GRM1, GRM2, GRM3, GRM5-AS1,
GRM7-AS3, GRM8, GRN, GRPEL1, GRPEL2, GRPR, GRSF1, GRTP1, GRWD1, GRXCR2, GS1-204I12.4, GS1-24F4.2, GS1-600G8.3, GSAP, GSC, GSDMA, GSDMB, GSDMD, GSDME, GSE1, GSEC, GSG1L, GSG1L2, GSK3A, GSK3B,
GSK3B-DT, GSKIP, GSN, GSPT1, GSPT2, GSR, GSS, GSTA2, GSTA3, GSTA4, GSTA5, GSTCD, GSTK1, GSTM2, GSTM3, GSTM4, GSTM5, GSTO1, GSTO2, GSTP1, GSTZ1, GSX1, GSX2, GTF2A1, GTF2A1-AS1,
GTF2A1L, GTF2A2, GTF2B, GTF2E1, GTF2E2, GTF2F1, GTF2F2, GTF2H1, GTF2H2C, GTF2H3, GTF2H4, GTF2H5, GTF2I, GTF2I-AS1, GTF2IP12, GTF2IP14, GTF2IP4, GTF2IP9, GTF2IRD1, GTF2IRD1P1, GTF3A, GTF3C1, GTF3C2, GTF3C2-AS2, GTF3C3,
GTF3C4, GTF3C5, GTF3C6, GTPBP1, GTPBP2, GTPBP3, GTPBP4, GTPBP6, GTPBP8, GTSE1, GTSE1-DT, GTSF1, GTSF1L, GUCD1, GUCY1A1, GUCY1A2, GUCY1B1, GUCY1B2, GUF1, GUK1, GULP1, GUSB, GUSBP1, GUSBP11, GUSBP12,
GUSBP2, GUSBP5, GVQW3, GXYLT1, GXYLT1P5, GXYLT2, GYG1, GYPB, GYPE, GYS1, GZF1, GZMB, GZMM, H1-1, H1-10, H1-2, H1-3, H1-4, H1-5, H1-9P, H2AC10P, H2AC11, H2AC12, H2AC13, H2AC14,
H2AC15, H2AC16, H2AC17, H2AC20, H2AC21, H2AC25, H2AC2P, H2AC4, H2AC6, H2AC7, H2AC8, H2AJ, H2AX, H2AZ1, H2AZ2, H2AZ2-DT, H2BC10, H2BC11, H2BC12, H2BC13, H2BC14, H2BC15, H2BC16P, H2BC17, H2BC18,
H2BC20P, H2BC21, H2BC26, H2BC2P, H2BC3, H2BC4, H2BC5, H2BC6, H2BC7, H2BC8, H2BC9, H2BP1, H2BP3, H3-3A, H3-3B, H3-4, H3-5, H3C1, H3C10, H3C11, H3C12, H3C4, H3C6, H3C7, H3C8,
H3C9P, H3P1, H3P20, H3P29, H3P3, H3P32, H3P33, H3P41, H3P42, H3P9, H4C1, H4C11, H4C12, H4C13, H4C16, H4C2, H4C3, H4C4, H4C5, H4C6, H4C8, H6PD, HAAO, HABP2, HABP4,
HACD1, HACD2, HACD3, HACD4, HACE1, HACL1, HACL2, HADH, HADHA, HADHB, HAGH, HAGHL, HAGLR, HAL, HAMP, HAND2, HAND2-AS1, HAO1, HAO2, HAO2-IT1, HAP1, HAPLN1, HAPLN2, HAPSTR1, HAPSTR2,
HAR1B, HARBI1, HARS1, HARS2, HAS1, HAS2, HAS2-AS1, HAS3, HASPIN, HAT1, HAUS1, HAUS2, HAUS3, HAUS4, HAUS5, HAUS5-DT, HAUS6, HAUS7, HAUS8, HAVCR1, HAVCR2, HAX1, HBAP1, HBEGF, HBP1,
HBQ1, HBS1L, HBZP1, HCAR2, HCAR3, HCCAT5, HCCS, HCCS-DT, HCFC1, HCFC1-AS1, HCFC1R1, HCFC2, HCG15, HCG18, HCG20, HCG25, HCG27, HCG9, HCLS1, HCN1, HCN2, HCN3, HCN4, HCP5, HCRTR1,
HCST, HDAC1, HDAC10, HDAC11, HDAC11-AS1, HDAC2, HDAC3, HDAC4, HDAC4-AS1, HDAC5, HDAC6, HDAC7, HDAC8, HDAC9, HDC, HDDC2, HDDC3, HDGF, HDGFL2, HDGFL3, HDHD2, HDHD3, HDHD5, HDHD5-AS1, HDIP1,
HDLBP, HDX, HEATR1, HEATR3, HEATR4, HEATR5A, HEATR5A-DT, HEATR5B, HEATR6, HEBP1, HEBP2, HECA, HECTD1, HECTD2, HECTD3, HECTD4, HECW1, HECW2, HECW2-AS1, HEG1, HEIH, HELB, HELLS, HELQ, HELT,
HELZ, HELZ2, HEMGN, HEMK1, HEMK2, HENMT1, HEPACAM, HEPN1, HERC1, HERC2P2, HERC2P3, HERC2P9, HERC3, HERC4, HERC5, HERC6, HERPUD1, HERPUD2, HERPUD2-AS1, HES1, HES2, HES4, HES6, HES7, HESX1,
HEXA, HEXA-AS1, HEXB, HEXD, HEXIM1, HEXIM2, HEXIM2-AS2, HEY1, HEY2, HEY2-AS1, HEYL, HFE, HFM1, HGD, HGF, HGFAC, HGH1, HGS, HGSNAT, HHAT, HHATL, HHATL-AS1, HHEX, HHIP, HHIP-AS1,
HHIPL1, HHLA2, HIBADH, HIBCH, HIC1, HIC2, HID1, HIF1A, HIF1A-AS3, HIF1AN, HIF3A, HIGD1A, HIGD1AP13, HIGD1B, HIGD2A, HIGD2B, HIKESHI, HIKESHIP2, HILPDA, HILPDA-AS1, HINFP, HINT1, HINT2, HINT3, HIP1,
HIP1R, HIPK1, HIPK1-AS1, HIPK2, HIPK3, HIRA, HIRIP3, HISLA, HIST1H3B, HIST1H3C, HIST2H2AA3, HIST2H2BB, HIVEP1, HIVEP2, HIVEP3, HJURP, HJV, HK1, HK2, HK2-DT, HKDC1, HLA-A, HLA-B, HLA-C, HLA-DMA,
HLA-DMB, HLA-DOA, HLA-DOB, HLA-DPA1, HLA-DPB1, HLA-DPB2, HLA-DQA1, HLA-DQA2, HLA-DQB1, HLA-DQB2, HLA-DRA, HLA-DRB1, HLA-DRB5, HLA-E, HLA-F, HLA-F-AS1, HLA-H, HLA-J, HLA-K, HLA-L, HLA-V, HLCS, HLCS-AS1, HLF, HLTF,
HLTF-AS1, HLX, HM13, HM13-AS1, HM13-IT1, HMBOX1, HMBS, HMCES, HMCN1, HMCN2, HMG20A, HMG20B, HMGA1, HMGA2, HMGA2-AS1, HMGB1, HMGB1P36, HMGB1P5, HMGB1P50, HMGB2, HMGB3, HMGB3P22, HMGB4, HMGCL, HMGCLL1,
HMGCR, HMGCS1, HMGCS1P1, HMGCS2, HMGN1, HMGN1P5, HMGN2, HMGN3, HMGN4, HMGN5, HMGXB3, HMGXB4, HMMR, HMOX1, HMOX2, HMSD, HMX2, HMX3, HNF1A, HNF1A-AS1, HNF1B, HNF4A, HNF4A-AS1, HNF4G, HNMT,
HNRNPA0, HNRNPA1, HNRNPA1P49, HNRNPA2B1, HNRNPA3, HNRNPAB, HNRNPC, HNRNPD, HNRNPDL, HNRNPF, HNRNPH1, HNRNPH2, HNRNPH3, HNRNPK, HNRNPL, HNRNPLL, HNRNPM, HNRNPR, HNRNPU, HNRNPUL1, HNRNPUL2, HNRNPUL2-BSCL2, HOGA1, HOMER1, HOMER2,
HOMER3, HOMEZ, HOOK1, HOOK2, HOOK3, HOPX, HORMAD2, HORMAD2-AS1, HOTAIRM1, HOXA-AS3, HOXA1, HOXA10, HOXA10-HOXA9, HOXA11, HOXA11-AS, HOXA13, HOXA3, HOXA4, HOXA5, HOXA6, HOXA7, HOXA9, HOXB-AS1, HOXB-AS3, HOXB1,
HOXB13, HOXB2, HOXB3, HOXB4, HOXB5, HOXB6, HOXB7, HOXB8, HOXB9, HOXC-AS1, HOXC-AS2, HOXC10, HOXC11, HOXC12, HOXC13, HOXC13-AS, HOXC4, HOXC5, HOXC6, HOXC8, HOXC9, HOXD1, HOXD10, HOXD11, HOXD13,
HOXD3, HOXD8, HOXD9, HP, HP1BP3, HPCA, HPCAL1, HPCAL4, HPD, HPDL, HPF1, HPGD, HPN, HPR, HPRT1, HPS1, HPS3, HPS4, HPS5, HPS6, HPSE, HPX, HR, HRAS, HRC,
HRCT1, HRH1, HRH3, HRK, HROB, HS1BP3, HS1BP3-IT1, HS2ST1, HS3ST1, HS3ST2, HS3ST3A1, HS3ST3B1, HS3ST5, HS3ST6, HS6ST1, HS6ST3, hsa-mir-423, HSBP1, HSBP1L1, HSCB, HSD11B1-AS1, HSD11B1L, HSD11B2, HSD17B1, HSD17B1-AS1,
HSD17B10, HSD17B11, HSD17B12, HSD17B14, HSD17B2, HSD17B3-AS1, HSD17B4, HSD17B6, HSD17B7, HSD17B7P2, HSD17B8, HSD3B1, HSD3B2, HSD3B7, HSD52, HSDL1, HSDL2, HSF1, HSF2, HSF2BP, HSF4, HSF5, HSH2D, HSP90AA1, HSP90AB1,
HSP90B1, HSPA12A, HSPA12A-AS1, HSPA13, HSPA14, HSPA1A, HSPA1B, HSPA1L, HSPA2, HSPA2-AS1, HSPA4, HSPA4L, HSPA5, HSPA5-DT, HSPA5P1, HSPA6, HSPA8, HSPA8P3, HSPA9, HSPB1, HSPB2, HSPB2-C11orf52, HSPB6, HSPB7, HSPB8,
HSPB9, HSPBAP1, HSPBAP1P1, HSPBP1, HSPD1, HSPD1P12, HSPE1, HSPE1-MOB4, HSPE1P22, HSPE1P27, HSPG2, HSPH1, HTATIP2, HTATSF1, HTD2, HTR1A, HTR1E, HTR2B, HTR3A, HTR4, HTR5A, HTR5BP, HTR6, HTR7, HTR7P1,
HTRA1, HTRA2, HTT, HTT-AS, HUNK, HUS1, HUWE1, HVCN1, HYAL1, HYAL2, HYAL3, HYCC1, HYCC2, HYDIN, HYI, HYI-AS1, HYKK, HYLS1, HYMAI, HYOU1, HYPK, IAH1, IAPP, IARS1, IARS2,
IBA57, IBA57-DT, IBTK, ICA1, ICA1L, ICAM1, ICAM2, ICAM3, ICAM4, ICAM4-AS1, ICAM5, ICE1, ICE2, ICMT, ICMT-DT, ID1, ID2, ID2-AS1, ID3, ID4, IDE, IDH1, IDH1-AS1, IDH2, IDH3A,
IDH3B, IDH3G, IDI1, IDI2-AS1, IDNK, IDO1, IDS, IDUA, IER2, IER3, IER3IP1, IER5, IER5L, IFFO1, IFFO2, IFI16, IFI27, IFI27L1, IFI27L2, IFI30, IFI35, IFI44, IFI44L, IFI6, IFIH1,
IFIT1, IFIT2, IFIT3, IFIT5, IFITM1, IFITM10, IFITM2, IFITM3, IFNAR1, IFNAR2, IFNGR1, IFNGR2, IFNL1, IFNL4, IFNLR1, IFNW1, IFRD1, IFRD2, IFT122, IFT140, IFT172, IFT20, IFT22, IFT25, IFT27,
IFT38, IFT43, IFT46, IFT52, IFT54, IFT56, IFT57, IFT70A, IFT70B, IFT74, IFT74-AS1, IFT80, IFT81, IFT88, IFTAP, IGBP1, IGBP1C, IGDCC3, IGDCC4, IGF1, IGF1R, IGF2, IGF2BP1, IGF2BP2, IGF2BP2-AS1,
IGF2BP3, IGF2R, IGFALS, IGFBP1, IGFBP2, IGFBP3, IGFBP5, IGFBP6, IGFBP7, IGFBPL1, IGFL4, IGFLR1, IGFN1, IGHD5-24, IGHD5-5, IGHE, IGHJ3P, IGHJ5, IGHJ6, IGHMBP2, IGHV1-24, IGHV1-3, IGHV1OR21-1, IGHV3-16, IGHV3-21,
IGHV3-30-2, IGHV3-35, IGHV3-41, IGHV3-48, IGHV3-6, IGHV3-63, IGHV3-73, IGHV5-51, IGHV5-78, IGHV7-81, IGHVII-22-1, IGHVII-44-2, IGHVII-60-1, IGHVIII-5-1, IGKC, IGKV4-1, IGKV5-2, IGKV6D-41, IGLC2, IGLCOR22-2, IGLV1-36, IGLV1-40, IGLV1-44, IGLV1-47, IGLV1-51,
IGLV2-11, IGLV3-19, IGLV3-21, IGLV3-32, IGLV4-60, IGLV4-69, IGLV6-57, IGLV9-49, IGLVV-66, IGSF1, IGSF10, IGSF11, IGSF22, IGSF23, IGSF3, IGSF8, IGSF9, IGSF9B, IHH, IK, IKBIP, IKBKB, IKBKB-DT, IKBKE, IKBKG,
IKZF1, IKZF2, IKZF3, IKZF4, IKZF5, IL10RA, IL10RB, IL11, IL11RA, IL12A, IL12A-AS1, IL12B, IL12RB1, IL13RA1, IL15, IL15RA, IL16, IL17A, IL17B, IL17C, IL17D, IL17RA, IL17RB, IL17RC, IL17RD,
IL17RE, IL17REL, IL18BP, IL18R1, IL19, IL1B, IL1R1, IL1R1-AS1, IL1R2, IL1RAP, IL1RN, IL20, IL20RA, IL21R, IL23A, IL23R, IL24, IL27, IL27RA, IL2RA, IL2RB, IL2RG, IL32, IL34, IL36RN,
IL38, IL40, IL4I1, IL4R, IL5, IL5RA, IL6R, IL6ST, IL6ST-DT, IL7, IL9R, IL9RP4, IL9RP5, ILDR1, ILDR2, ILF2, ILF3, ILF3-DT, ILK, ILKAP, ILRUN, ILRUN-AS1, IMMP1L, IMMP2L, IMMT,
IMP3, IMP4, IMPA1, IMPA2, IMPACT, IMPDH1, IMPDH2, IMPG1, INAFM1, INAVA, INCA1, INCENP, INF2, ING1, ING2, ING2-DT, ING3, ING4, ING5, INGX, INHA, INHBA, INHBB, INHBE, INIP,
INKA1, INKA2, INKA2-AS1, INO80, INO80B, INO80B-WBP1, INO80C, INO80D, INO80E, INPP1, INPP4A, INPP4B, INPP5A, INPP5B, INPP5D, INPP5E, INPP5F, INPP5J, INPP5K, INPPL1, INS-IGF2, INSIG1, INSIG1-DT, INSIG2, INSL4,
INSL5, INSL6, INSM2, INSR, INSYN1, INSYN2B, INTS1, INTS10, INTS11, INTS12, INTS13, INTS14, INTS15, INTS2, INTS3, INTS4, INTS5, INTS6, INTS6-AS1, INTS6L, INTS6L-AS1, INTS7, INTS8, INTS9, INTU,
INVS, IP6K1, IP6K2, IPMK, IPO11, IPO13, IPO4, IPO5, IPO7, IPO8, IPO9, IPO9-AS1, IPPK, IQANK1, IQCB1, IQCC, IQCE, IQCF1, IQCF3, IQCF4P, IQCF5, IQCH, IQCH-AS1, IQCK, IQCN,
IQGAP1, IQGAP2, IQGAP2-AS1, IQGAP3, IQSEC1, IQSEC2, IQSEC3, IQSEC3P3, IQUB, IRAG1-AS1, IRAG2, IRAK1, IRAK1BP1, IRAK2, IRAK3, IRAK4, IREB2, IRF1, IRF2, IRF2-DT, IRF2BP1, IRF2BP2, IRF2BPL, IRF3, IRF5,
IRF6, IRF7, IRF8, IRF9, IRGQ, IRS1, IRS2, IRS4, IRX2, IRX3, IRX4, IRX5, ISCA1, ISCA2, ISCU, ISG15, ISG20, ISG20L2, ISL1, ISL1-DT, ISL2, ISLR, ISLR2, ISM1, ISM2,
ISOC1, ISOC2, IST1, ISX, ISY1, ISY1-RAB43, ISYNA1, ITCH, ITFG1, ITFG2, ITFG2-AS1, ITGA1, ITGA10, ITGA11, ITGA2, ITGA2B, ITGA3, ITGA4, ITGA5, ITGA6, ITGA7, ITGA9, ITGA9-AS1, ITGAE, ITGAL,
ITGAM, ITGAV, ITGAX, ITGB1, ITGB1-DT, ITGB1BP1, ITGB1BP2, ITGB2, ITGB2-AS1, ITGB3, ITGB3BP, ITGB4, ITGB5, ITGB7, ITGB8, ITIH1, ITIH3, ITIH4, ITIH5, ITK, ITLN1, ITLN2, ITM2A, ITM2B, ITM2C,
ITPA, ITPK1, ITPK1-AS1, ITPKA, ITPKB, ITPKC, ITPR1, ITPR1-DT, ITPR2, ITPR3, ITPRID1, ITPRID2, ITPRIP, ITPRIPL1, ITPRIPL2, ITSN1, ITSN2, IVD, IVNS1ABP, IWS1, IYD, IZUMO1, IZUMO2, IZUMO4, JADE1,
JADE2, JADE3, JAG1, JAG2, JAGN1, JAK1, JAK2, JAK3, JAKMIP1, JAKMIP1-DT, JAKMIP2, JAM3, JAML, JARID2, JARID2-AS1, JAZF1, JCAD, JCHAIN, JDP2, JHY, JKAMP, JMJD1C, JMJD1C-AS1, JMJD4, JMJD6,
JMJD7, JMJD7-PLA2G4B, JMJD8, JMY, JOSD1, JOSD2, JPH1, JPH2, JPH3, JPH4, JPT1, JPT2, JPX, JRK, JRKL, JSRP1, JTB, JTB-DT, JUN, JUNB, JUND, JUP, KAAG1, KALRN, KANK1,
KANK1-AS1, KANK2, KANK3, KANK4, KANSL1, KANSL1-AS1, KANSL1L, KANSL2, KANSL3, KANTR, KARS1, KASH5, KAT14, KAT2A, KAT2B, KAT5, KAT6A, KAT6B, KAT7, KAT8, KATNA1, KATNAL1, KATNAL2, KATNB1, KATNBL1,
KATNIP, KAZALD1, KAZALD1-DT, KAZN, KBTBD11, KBTBD11-AS1, KBTBD11-OT1, KBTBD12, KBTBD2, KBTBD3, KBTBD4, KBTBD6, KBTBD6-DT, KBTBD7, KBTBD8, KCMF1, KCNA2, KCNA4, KCNA6, KCNA6-AS1, KCNAB1, KCNAB2, KCNB1, KCNC1, KCNC3,
KCNC4, KCNC4-DT, KCND1, KCND2, KCND3, KCNE3, KCNF1, KCNG1, KCNG3, KCNH1, KCNH2, KCNH3, KCNH4, KCNH5, KCNH6, KCNH8, KCNIP1-AS1, KCNIP2, KCNIP2-AS1, KCNIP3, KCNIP4, KCNJ10, KCNJ11, KCNJ13, KCNJ15,
KCNJ16, KCNJ2, KCNJ2-AS1, KCNJ3, KCNJ4, KCNJ5-AS1, KCNJ6, KCNJ8, KCNK1, KCNK12, KCNK13, KCNK17, KCNK2, KCNK3, KCNK5, KCNK6, KCNK7, KCNK9, KCNMA1, KCNMA1-AS1, KCNMB1, KCNMB3, KCNMB4, KCNN1, KCNN2,
KCNN3, KCNN4, KCNQ1, KCNQ1OT1, KCNQ2, KCNQ3, KCNQ4, KCNQ5, KCNS1, KCNS2, KCNS3, KCNT1, KCNT2, KCNU1, KCNV1, KCP, KCTD1, KCTD10, KCTD11, KCTD12, KCTD13, KCTD14, KCTD15, KCTD16, KCTD17,
KCTD18, KCTD19, KCTD2, KCTD20, KCTD21, KCTD21-AS1, KCTD3, KCTD5, KCTD6, KCTD7, KCTD8, KCTD9, KDELR1, KDELR2, KDELR3, KDF1, KDM1A, KDM1B, KDM2A, KDM2B, KDM3A, KDM3B, KDM4A, KDM4B, KDM4C,
KDM4D, KDM4F, KDM5A, KDM5B, KDM5C, KDM5D, KDM6A, KDM6B, KDM7A, KDM7A-DT, KDM8, KDSR, KDSR-DT, KEAP1, KEL, KF456478.1, KGD4, KHDC1, KHDC1-AS1, KHDC4, KHDRBS1, KHDRBS2, KHDRBS3, KHK, KHNYN,
KHSRP, KIAA0040, KIAA0232, KIAA0319, KIAA0319L, KIAA0408, KIAA0513, KIAA0586, KIAA0753, KIAA0825, KIAA0930, KIAA1143, KIAA1191, KIAA1191P2, KIAA1210, KIAA1217, KIAA1328, KIAA1549, KIAA1586, KIAA1614, KIAA1671, KIAA1671-AS1, KIAA1755, KIAA1958, KIAA2012,
KIAA2013, KIAA2013P1, KICS2, KIDINS220, KIF11, KIF12, KIF13A, KIF13B, KIF14, KIF15, KIF16B, KIF17, KIF18A, KIF18B, KIF1A, KIF1B, KIF1C, KIF20A, KIF20B, KIF21A, KIF21B, KIF22, KIF23, KIF23-AS1, KIF25,
KIF26A, KIF26B, KIF27, KIF2A, KIF2B, KIF2C, KIF3A, KIF3AP1, KIF3B, KIF3C, KIF4A, KIF5A, KIF5B, KIF5C, KIF6, KIF7, KIF9, KIFAP3, KIFBP, KIFC1, KIFC2, KIFC3, KILH, KIN, KIR2DL4,
KIRREL1, KIRREL2, KIRREL3, KIRREL3-AS3, KISS1, KISS1R, KITLG, KIZ, KLB, KLC1, KLC2, KLC3, KLC4, KLF1, KLF10, KLF11, KLF13, KLF14, KLF15, KLF16, KLF2, KLF2-DT, KLF2P2, KLF3, KLF4,
KLF5, KLF6, KLF7, KLHDC1, KLHDC10, KLHDC2, KLHDC3, KLHDC4, KLHDC7A, KLHDC7B-DT, KLHDC8A, KLHDC8B, KLHDC9, KLHL11, KLHL12, KLHL13, KLHL14, KLHL17, KLHL18, KLHL2, KLHL20, KLHL21, KLHL22, KLHL24, KLHL25,
KLHL25P1, KLHL26, KLHL27, KLHL28, KLHL29, KLHL3, KLHL32, KLHL35, KLHL36, KLHL38, KLHL4, KLHL41, KLHL42, KLHL5, KLHL6, KLHL7, KLHL8, KLHL9, KLK1, KLK10, KLK11, KLK12, KLK13, KLK15, KLK2,
KLK4, KLK6, KLK8, KLKB1, KLKP1, KLLN, KLRC1, KLRC2, KLRC4, KLRD1, KLRG1, KLRG2, KLRK1, KMO, KMT2A, KMT2B, KMT2C, KMT2D, KMT2E, KMT5A, KMT5AP2, KMT5AP3, KMT5B, KMT5C, KNCN,
KNG1, KNL1, KNOP1, KNSTRN, KNTC1, KPNA1, KPNA2, KPNA3, KPNA4, KPNA5, KPNA6, KPNA7, KPNB1, KPNB1-DT, KPTN, KRABD1, KRABD1-AS1, KRABD2, KRABD3, KRABD4, KRABD5, KRAS, KRCC1, KREMEN1, KREMEN2,
KRI1, KRIT1, KRR1, KRT10, KRT10-AS1, KRT15, KRT16, KRT16P6, KRT17, KRT18, KRT18P1, KRT18P12, KRT18P18, KRT18P41, KRT18P53, KRT18P55, KRT18P57, KRT18P65, KRT18P67, KRT19, KRT2, KRT20, KRT222, KRT223P, KRT23,
KRT33A, KRT36, KRT4, KRT42P, KRT5, KRT7, KRT7-AS, KRT72, KRT73-AS1, KRT74, KRT75, KRT78, KRT8, KRT80, KRT85, KRT86, KRT87P, KRT89P, KRT8P12, KRT8P18, KRT8P19, KRT8P35, KRT8P8, KRTAP1-1, KRTAP1-4,
KRTAP10-12, KRTAP10-4, KRTAP10-5, KRTAP10-6, KRTAP10-8, KRTAP10-9, KRTAP12-1, KRTAP12-2, KRTAP12-4, KRTAP2-3, KRTAP21-2, KRTAP3-1, KRTAP3-3, KRTAP4-1, KRTAP4-8, KRTAP5-14P, KRTAP5-5, KRTAP5-7, KRTAP5-AS1, KRTAP8-1, KRTAP9-10P, KRTAP9-2, KRTAP9-3, KRTAP9-8, KRTCAP2,
KRTCAP3, KRTDAP, KSR1, KSR2, KTI12, KTN1, KTN1-AS1, KU-MEL-3, KXD1, KY, KYAT1, KYAT3, KYNU, L2HGDH, L3HYPDH, L3MBTL1, L3MBTL2, L3MBTL3, L3MBTL4, LACC1, LACTB, LACTB2, LACTB2-AS1, LACTBL1, LAD1,
LAGE3, LAIR1, LAMA2, LAMA3, LAMA4, LAMA5, LAMA5-AS1, LAMB1, LAMB2, LAMB3, LAMC1, LAMC2, LAMC3, LAMP1, LAMP2, LAMP3, LAMTOR1, LAMTOR2, LAMTOR3, LAMTOR4, LAMTOR5, LAMTOR5-AS1, LANCL1, LANCL2, LAP3,
LAPTM4A, LAPTM4B, LAPTM5, LARGE1, LARGE1-AS1, LARGE2, LARP1, LARP1B, LARP1BP1, LARP4, LARP4B, LARP4B-DT, LARP6, LARP7, LARS1, LARS2, LAS1L, LASP1, LAT2, LATS1, LATS2, LAX1, LAYN, LBH, LBHD1,
LBHD2, LBR, LBX1, LBX1-AS1, LBX2, LBX2-AS1, LCA5, LCA5L, LCAT, LCDR, LCE1A, LCE3A, LCE5A, LCE6A, LCEP1, LCEP4, LCIIAR, LCK, LCLAT1, LCMT1, LCMT1-AS1, LCMT2, LCN10, LCN12, LCN15,
LCN2, LCN8, LCN9, LCNL1, LCOR, LCORL, LCP1, LCP2, LCT, LCT-AS1, LDAF1, LDAH, LDB1, LDB2, LDC1P, LDHA, LDHB, LDHBP1, LDHBP3, LDHC, LDHD, LDLR, LDLRAD1, LDLRAD3, LDLRAD4,
LDLRAD4-AS3, LDLRAP1, LDOC1, LEAP2, LEF1, LEFTY1, LEKR1, LELP1, LEMD1, LEMD1-DT, LEMD2, LEMD3, LENEP, LENG1, LENG8, LENG8-AS1, LENG9, LEO1, LEPR, LEPROT, LEPROTL1, LERFS, LETM1, LETM2, LETMD1,
LETR1, LFNG, LGALS1, LGALS14, LGALS2, LGALS3BP, LGALS4, LGALS7B, LGALS8, LGALS8-AS1, LGALSL, LGI2, LGI3, LGI4, LGMN, LGR4, LGR4-AS1, LGR5, LGR6, LHB, LHFPL1, LHFPL2, LHFPL4, LHFPL5, LHFPL6,
LHPP, LHX1, LHX1-DT, LHX2, LHX3, LHX4, LHX6, LIAS, LIAT1, LIF-AS1, LIF-AS2, LIFR, LIFR-AS1, LIG1, LIG3, LIG4, LILRA4, LILRB1, LILRB3, LILRB4, LILRB5, LIM2, LIMA1, LIMCH1, LIMD1,
LIMD2, LIME1, LIMK1, LIMK2, LIMS1, LIMS2, LIN28A, LIN28B, LIN28B-AS1, LIN37, LIN52, LIN54, LIN7A, LIN7B, LIN7C, LIN9, LINC-PINT, LINC00028, LINC00051, LINC00052, LINC00102, LINC00112, LINC00114, LINC00160, LINC00161,
LINC00173, LINC00184, LINC00200, LINC00216, LINC00229, LINC00237, LINC00239, LINC00240, LINC00242, LINC00251, LINC00254, LINC00261, LINC00293, LINC00303, LINC00304, LINC00308, LINC00310, LINC00323, LINC00326, LINC00327, LINC00334, LINC00339, LINC00354, LINC00355, LINC00365,
LINC00385, LINC00426, LINC00448, LINC00452, LINC00454, LINC00458, LINC00460, LINC00463, LINC00466, LINC00467, LINC00471, LINC00472, LINC00473, LINC00479, LINC00485, LINC00492, LINC00494, LINC00506, LINC00513, LINC00523, LINC00528, LINC00536, LINC00540, LINC00543, LINC00547,
LINC00562, LINC00574, LINC00575, LINC00592, LINC00605, LINC00609, LINC00612, LINC00616, LINC00620, LINC00629, LINC00632, LINC00635, LINC00636, LINC00641, LINC00642, LINC00652, LINC00654, LINC00656, LINC00659, LINC00662, LINC00664, LINC00665, LINC00667, LINC00668, LINC00671,
LINC00680, LINC00682, LINC00698, LINC00703, LINC00705, LINC00706, LINC00710, LINC00839, LINC00847, LINC00852, LINC00853, LINC00857, LINC00858, LINC00862, LINC00863, LINC00868, LINC00869, LINC00870, LINC00871, LINC00877, LINC00881, LINC00885, LINC00886, LINC00896, LINC00898,
LINC00901, LINC00904, LINC00906, LINC00908, LINC00910, LINC00917, LINC00921, LINC00926, LINC00927, LINC00933, LINC00937, LINC00939, LINC00940, LINC00941, LINC00943, LINC00951, LINC00954, LINC00957, LINC00958, LINC00960, LINC00964, LINC00972, LINC00993, LINC00994, LINC01003,
LINC01010, LINC01011, LINC01012, LINC01013, LINC01015, LINC01016, LINC01018, LINC01020, LINC01022, LINC01038, LINC01044, LINC01053, LINC01089, LINC01091, LINC01093, LINC01095, LINC01098, LINC01101, LINC01104, LINC01115, LINC01116, LINC01117, LINC01124, LINC01126, LINC01128,
LINC01132, LINC01133, LINC01134, LINC01140, LINC01142, LINC01143, LINC01144, LINC01145, LINC01149, LINC01152, LINC01159, LINC01168, LINC01191, LINC01192, LINC01194, LINC01206, LINC01210, LINC01227, LINC01229, LINC01231, LINC01233, LINC01234, LINC01252, LINC01255, LINC01258,
LINC01260, LINC01262, LINC01266, LINC01270, LINC01271, LINC01273, LINC01275, LINC01276, LINC01278, LINC01280, LINC01285, LINC01291, LINC01293, LINC01305, LINC01315, LINC01322, LINC01336, LINC01337, LINC01339, LINC01342, LINC01347, LINC01348, LINC01352, LINC01353, LINC01354,
LINC01356, LINC01359, LINC01365, LINC01366, LINC01391, LINC01392, LINC01399, LINC01402, LINC01409, LINC01411, LINC01426, LINC01431, LINC01433, LINC01446, LINC01451, LINC01460, LINC01465, LINC01471, LINC01480, LINC01483, LINC01484, LINC01485, LINC01492, LINC01494, LINC01500,
LINC01502, LINC01503, LINC01504, LINC01506, LINC01507, LINC01508, LINC01511, LINC01513, LINC01523, LINC01524, LINC01531, LINC01535, LINC01547, LINC01549, LINC01550, LINC01551, LINC01554, LINC01558, LINC01562, LINC01563, LINC01569, LINC01572, LINC01586, LINC01587, LINC01589,
LINC01600, LINC01603, LINC01605, LINC01606, LINC01607, LINC01609, LINC01612, LINC01619, LINC01623, LINC01629, LINC01635, LINC01637, LINC01639, LINC01643, LINC01649, LINC01653, LINC01664, LINC01671, LINC01676, LINC01679, LINC01680, LINC01686, LINC01690, LINC01695, LINC01703,
LINC01711, LINC01716, LINC01722, LINC01730, LINC01739, LINC01741, LINC01743, LINC01750, LINC01751, LINC01756, LINC01762, LINC01767, LINC01770, LINC01774, LINC01775, LINC01777, LINC01778, LINC01779, LINC01780, LINC01781, LINC01783, LINC01806, LINC01818, LINC01819, LINC01820
